CAMTA1 (Homo sapiens): relations recorded in curated interaction databases

CAMTA1 interacts with ADGRG2 (HPRD) [PMID 15174051]; ADRA1B (HPRD) [PMID 15174051]; AGA (HPRD) [PMID 15174051]; AHSG (HPRD) [PMID 15174051]; AIFM1 (BioGRID) [PMID 33961781]; ALB (IntAct/BioGRID/HPRD) [PMID 15174051]; AMPD3 (HPRD) [PMID 15174051]; AP1M1 (HPRD) [PMID 15174051]; AP4E1 (HPRD) [PMID 15174051]; APOA1 (HPRD) [PMID 15174051]; APOA2 (HPRD) [PMID 15174051]; APOA4 (HPRD) [PMID 15174051]; APOC1 (HPRD) [PMID 15174051]; APOC2 (HPRD) [PMID 15174051]; APOC3 (HPRD) [PMID 15174051]; APOE (HPRD) [PMID 15174051]; ATM (HPRD) [PMID 15174051]; BBC3 (HPRD) [PMID 15174051]; CABLES1 (HPRD) [PMID 15174051]; CDC45 (HPRD) [PMID 15174051]; CDCP1 (HPRD) [PMID 15174051]; CEP44 (HPRD) [PMID 15174051]; CFB (HPRD) [PMID 15174051]; CFD (HPRD) [PMID 15174051]; CFH (HPRD) [PMID 15174051].
CAMTA1 interacts with CHCHD4 (BioGRID) [PMID 33961781]; CHKB (HPRD) [PMID 15174051]; CLCA2 (HPRD) [PMID 15174051]; CNOT1 (HPRD) [PMID 15174051]; CRB1 (HPRD) [PMID 15174051]; CROT (HPRD) [PMID 15174051]; CST3 (HPRD) [PMID 15174051]; CTSL (HPRD) [PMID 15174051]; DCD (HPRD) [PMID 15174051]; DERL1 (HPRD) [PMID 15174051]; DGKG (HPRD) [PMID 15174051]; DICER1 (HPRD) [PMID 15174051]; DMD (HPRD) [PMID 15174051]; F2 (HPRD) [PMID 15174051]; F7 (HPRD) [PMID 15174051]; FGA (HPRD) [PMID 15174051]; FN1 (HPRD) [PMID 15174051]; GABBR1 (HPRD) [PMID 15174051]; GARIN5B (HPRD) [PMID 15174051]; GCN1 (HPRD) [PMID 15174051]; GFAP (HPRD) [PMID 15174051]; GJC2 (HPRD) [PMID 15174051]; GRAP2 (HPRD) [PMID 15174051]; GSN (HPRD) [PMID 15174051]; HNRNPH1 (BioGRID) [PMID 26760575].
CAMTA1 interacts with HNRNPL (BioGRID) [PMID 28611215]; HP (HPRD) [PMID 15174051]; HPX (HPRD) [PMID 15174051]; IGDCC4 (HPRD) [PMID 15174051]; IGHG1 (HPRD) [PMID 15174051]; IGKC (HPRD) [PMID 15174051]; IPO5 (BioGRID) [PMID 33961781]; ITGA2 (HPRD) [PMID 15174051]; ITGB5 (HPRD) [PMID 15174051]; ITIH1 (HPRD) [PMID 15174051]; JARID2 (HPRD) [PMID 15174051]; KCNMA1 (HPRD) [PMID 15174051]; KLK3 (HPRD) [PMID 15174051]; KRT1 (HPRD) [PMID 15174051]; KRT10 (HPRD) [PMID 15174051]; KRT13 (HPRD) [PMID 15174051]; KRT14 (HPRD) [PMID 15174051]; KRT16 (HPRD) [PMID 15174051]; KRT5 (HPRD) [PMID 15174051]; KRT6A (HPRD) [PMID 15174051]; KRT6B (HPRD) [PMID 15174051]; KRT9 (HPRD) [PMID 15174051]; LAT (HPRD) [PMID 15174051]; LDB3 (HPRD) [PMID 15174051]; MIA2 (HPRD) [PMID 15174051].
CAMTA1 interacts with MYL4 (HPRD) [PMID 15174051]; NCOA3 (HPRD) [PMID 15174051]; NLRC4 (HPRD) [PMID 15174051]; NPHS1 (HPRD) [PMID 15174051]; OBSL1 (HPRD) [PMID 15174051]; OR2T6 (HPRD) [PMID 15174051]; OR3A2 (HPRD) [PMID 15174051]; OR8D2 (HPRD) [PMID 15174051]; PALB2 (HPRD) [PMID 15174051]; PCDH1 (HPRD) [PMID 15174051]; PCED1B (HPRD) [PMID 15174051]; PDE4B (HPRD) [PMID 15174051]; PDZRN4 (HPRD) [PMID 15174051]; PEG3 (HPRD) [PMID 15174051]; PEX14 (IntAct/BioGRID) [PMID 35044719]; PF4V1 (HPRD) [PMID 15174051]; PLA2G4F (HPRD) [PMID 15174051]; PLAG1 (HPRD) [PMID 15174051]; POU6F2 (HPRD) [PMID 15174051]; PPBP (HPRD) [PMID 15174051]; PRG4 (HPRD) [PMID 15174051]; PRSS3 (HPRD) [PMID 15174051]; QTRT2 (HPRD) [PMID 15174051]; RANBP2 (HPRD) [PMID 15174051]; RANBP3 (HPRD) [PMID 15174051].
CAMTA1 interacts with RESF1 (HPRD) [PMID 15174051]; RLF (HPRD) [PMID 15174051]; RYR2 (HPRD) [PMID 15174051]; SACS (HPRD) [PMID 15174051]; SCAF1 (HPRD) [PMID 15174051]; SCN5A (HPRD) [PMID 15174051]; SEC61B (HPRD) [PMID 15174051]; SEMA6C (HPRD) [PMID 15174051]; SERPING1 (HPRD) [PMID 15174051]; SETX (HPRD) [PMID 15174051]; SGO2 (HPRD) [PMID 15174051]; SH3BP5 (HPRD) [PMID 15174051]; SLA2 (HPRD) [PMID 15174051]; SLC1A5 (HPRD) [PMID 15174051]; SLC25A13 (HPRD) [PMID 15174051]; SLC9A8 (HPRD) [PMID 15174051]; SORBS3 (HPRD) [PMID 15174051]; SPAST (HPRD) [PMID 15174051]; SPATA31A7 (HPRD) [PMID 15174051]; ST13 (HPRD) [PMID 15174051]; THRAP3 (HPRD) [PMID 15174051]; TIAM1 (HPRD) [PMID 15174051]; TLN2 (HPRD) [PMID 15174051]; TMEM115 (HPRD) [PMID 15174051]; TRAPPC11 (HPRD) [PMID 15174051].
CAMTA1 interacts with TRIM25 (BioGRID) [PMID 29117863]; TSC22D1 (HPRD) [PMID 15174051]; TTN (HPRD) [PMID 15174051]; TTPAL (HPRD) [PMID 15174051]; TTR (HPRD) [PMID 15174051]; ZNF232 (HPRD) [PMID 15174051]; ZNF292 (HPRD) [PMID 15174051].